Compound: ifenprodil tartrate
Species: Homo sapiens
Database: DSigDB
Evidence: PubChem bioassay activity

Targets (3):
- DRD1 (dopamine receptor D1)
- DRD2 (dopamine receptor D2)
- DRD3 (dopamine receptor D3)
